Organism: Mus musculus
Source: Gene Ontology annotations
Aspect: biological process
Evidence codes: ISO sequence orthology

Genes annotated directly (1):
- Cpap (centrosome assembly and centriole elongation protein): acts upstream of or within, ISO

GO term: astral microtubule nucleation
The 'de novo' formation of an astral microtubule, in which tubulin heterodimers form metastable oligomeric aggregates, some of which go on to support formation of a complete microtubule.
Identifier: GO:0030954
Parent terms: is a astral microtubule organization; is a microtubule nucleation by microtubule organizing center
